ABetaA21G amyloidosis
Homo sapiens, GenCC gene-disease validity submissions

Identifier: MONDO:0017948

Genes (1):
- APP (amyloid beta precursor protein): supportive (autosomal dominant, Orphanet) PMID:1303239
